PER2 (Homo sapiens): relations recorded in curated interaction databases

PER2 interacts with ACACA (BioGRID) [PMID 35122331]; ACAD11 (BioGRID) [PMID 33961781]; ACTN1 (BioGRID) [PMID 35122331]; ACTN4 (BioGRID) [PMID 35122331]; AHNAK (BioGRID) [PMID 35122331]; ALDOA (BioGRID) [PMID 35122331]; ANK3 (IntAct) [PMID 26496610]; APMAP (BioGRID) [PMID 35122331]; APPBP2 (BioGRID) [PMID 33961781]; ASPM (BioGRID) [PMID 33961781]; AURKAIP1 (BioGRID) [PMID 35122331]; BHLHE40 (IntAct) [PMID 23555304]; BHLHE41 (BioGRID) [PMID 23555304]; BMAL1 (IntAct/BioGRID) [PMID 26496610, 35122331]; BTRC (BioGRID) [PMID 17463251, 26091241, 30425162, 33961781, 34257372]; CAPZB (BioGRID) [PMID 35122331]; CCT2 (BioGRID) [PMID 35122331]; CCT7 (BioGRID) [PMID 35122331]; CCT8 (BioGRID) [PMID 35122331]; CEP78 (BioGRID) [PMID 33961781]; CIBAR1 (BioGRID) [PMID 33961781]; CKAP4 (BioGRID) [PMID 35122331]; CLOCK (IntAct/BioGRID) [PMID 23555304, 24737000, 26496610]; CLTC (BioGRID) [PMID 35122331]; CPNE8 (BioGRID) [PMID 35122331].
PER2 interacts with CPNE9 (BioGRID) [PMID 35122331]; CRY1 (IntAct/BioGRID/HPRD) [PMID 10531061, 11533252, 20360068, 23555304, 25103245, 25756610 and 4 more]; CRY2 (BioGRID/HPRD) [PMID 10428031, 10531061, 23555304, 31155351, 33961781, 35122331]; CS (BioGRID) [PMID 35122331]; CSNK1D (BIND/IntAct/DIP/BioGRID/HPRD) [PMID 15800623, 21179498, 23555304, 26496610, 32296183, 33961781]; CSNK1E (IntAct/DIP/BioGRID/HPRD) [PMID 11232563, 16790549, 17218255, 23555304, 26496610, 28514442 and 3 more]; CSNK2A1 (IntAct) [PMID 26562092]; CSNK2A2 (IntAct) [PMID 26562092]; CSNK2B (IntAct/BioGRID) [PMID 23555304, 26562092]; CUL4A (IntAct) [PMID 26431207]; CYB5R3 (BioGRID) [PMID 35122331]; DDB1 (IntAct) [PMID 26431207]; DDOST (BioGRID) [PMID 35122331]; DELEC1 (BioGRID) [PMID 23555304]; DTL (IntAct) [PMID 26431207]; DZIP1 (BioGRID) [PMID 33961781]; EEF2 (BioGRID) [PMID 35122331]; EIF3E (BioGRID) [PMID 35122331]; ELAVL1 (BioGRID) [PMID 19322201]; ELMO3 (IntAct) [PMID 26496610]; ELOA (IntAct/BioGRID) [PMID 32296183]; ENO1 (BioGRID) [PMID 35122331]; ERO1A (BioGRID) [PMID 35122331]; EZR (BioGRID) [PMID 35122331]; FAM83H (BioGRID) [PMID 33961781].
PER2 interacts with FASN (BioGRID) [PMID 35122331]; FBXL3 (IntAct) [PMID 17463251, 20360068]; FBXW11 (BioGRID) [PMID 25515538, 33961781]; FLNA (BioGRID) [PMID 35122331]; FLNC (BioGRID) [PMID 35122331]; G6PD (BioGRID) [PMID 35122331]; GAPVD1 (BioGRID) [PMID 33961781]; GFPT2 (BioGRID) [PMID 35122331]; GOLGA3 (BioGRID) [PMID 33961781]; GPI (BioGRID) [PMID 35122331]; GSN (BioGRID) [PMID 35122331]; H2BC11 (BioGRID) [PMID 35122331]; HADHA (BioGRID) [PMID 35122331]; HID1 (BioGRID) [PMID 35122331]; HK1 (BioGRID) [PMID 35122331]; HMGA1 (BioGRID) [PMID 35122331]; HNRNPA1 (BioGRID) [PMID 35122331]; HNRNPA2B1 (BioGRID) [PMID 35122331]; HNRNPA3 (BioGRID) [PMID 35122331]; HNRNPH2 (BioGRID) [PMID 35122331]; HNRNPH3 (BioGRID) [PMID 35122331]; HSD17B10 (BioGRID) [PMID 35122331]; HSP90AA1 (BioGRID) [PMID 35122331]; HSP90B1 (BioGRID) [PMID 35122331]; IMPDH2 (BioGRID) [PMID 35122331].
PER2 interacts with JUN (BioGRID) [PMID 33961781]; KIF23 (BioGRID) [PMID 33961781]; KPNB1 (BioGRID) [PMID 35122331]; KRT17 (BioGRID) [PMID 35122331]; KRT6A (BioGRID) [PMID 35122331]; LENG8 (IntAct/BioGRID) [PMID 32296183]; LMNA (BioGRID) [PMID 35122331]; LMO4 (IntAct/BioGRID) [PMID 32296183]; LRPPRC (BioGRID) [PMID 35122331]; MAGEC1 (BioGRID) [PMID 35122331]; MATR3 (BioGRID) [PMID 35122331]; MCC (BioGRID) [PMID 33961781]; MCCC1 (BioGRID) [PMID 35122331]; MCCC2 (BioGRID) [PMID 35122331]; MCM3 (BioGRID) [PMID 35122331]; MDH2 (BioGRID) [PMID 35122331]; MDM2 (BioGRID) [PMID 25103245, 30425162, 34257372]; MLH1 (IntAct/BioGRID) [PMID 32296183]; MYH14 (BioGRID) [PMID 35122331]; NCAPG2 (IntAct) [PMID 26496610]; NFIB (IntAct) [PMID 26496610]; NME1 (BioGRID) [PMID 35122331]; NME2 (BioGRID) [PMID 35122331]; NPAS2 (IntAct) [PMID 23555304, 24737000]; NR1D2 (IntAct) [PMID 23555304].
PER2 interacts with NR3C1 (IntAct) [PMID 22170608]; NVL (IntAct) [PMID 26496610]; OR2C1 (BioGRID) [PMID 35122331]; P4HB (BioGRID) [PMID 35122331]; PAICS (BioGRID) [PMID 35122331]; PCCA (BioGRID) [PMID 35122331]; PCCB (BioGRID) [PMID 35122331]; PDIA6 (BioGRID) [PMID 35122331]; PER1 (IntAct/DIP/BioGRID/HPRD) [PMID 10848614, 16790549, 20360068, 26496610, 32296183, 33961781]; PER3 (BioGRID/HPRD) [PMID 10837028]; PGK1 (BioGRID) [PMID 35122331]; PIP5K1A (BioGRID) [PMID 33961781]; PLD1 (BioGRID) [PMID 33961781]; PLEC (BioGRID) [PMID 35122331]; PML (IntAct/BioGRID) [PMID 22274616]; PPP1CA (BioGRID) [PMID 16813562]; PPP2R1B (IntAct) [PMID 23555304]; PPP2R5D (IntAct) [PMID 23555304]; PPP2R5E (IntAct) [PMID 23555304]; PRKCA (BioGRID) [PMID 35122331]; PRKD1 (BioGRID) [PMID 35122331]; PRKD3 (BioGRID) [PMID 35122331]; PSMC4 (BioGRID) [PMID 35122331]; RAB1A (BioGRID) [PMID 35122331]; RAB5B (BioGRID) [PMID 35122331].
PER2 interacts with RALY (BioGRID) [PMID 35122331]; RETREG3 (IntAct) [PMID 26496610]; REXO5 (BioGRID) [PMID 33961781]; RORC (BioGRID) [PMID 23555304]; RPL36 (BioGRID) [PMID 35122331]; RPL39 (BioGRID) [PMID 35122331]; RPS19 (BioGRID) [PMID 35122331]; SAV1 (BioGRID) [PMID 33961781]; SEPTIN7 (BioGRID) [PMID 35122331]; SFPQ (BioGRID) [PMID 35122331]; SLMAP (BioGRID) [PMID 33961781]; SMCHD1 (BioGRID) [PMID 35122331]; SPR (BioGRID) [PMID 35122331]; SSB (BioGRID) [PMID 35122331]; SYNCRIP (BioGRID) [PMID 35122331]; TAGLN2 (IntAct/BioGRID) [PMID 26496610, 35122331]; TFRC (BioGRID) [PMID 35122331]; TIMELESS (HPRD) [PMID 9856465]; TLN1 (BioGRID) [PMID 35122331]; TNFRSF14 (IntAct) [PMID 17353931]; TOP3B (BioGRID) [PMID 35748872]; TP53 (BioGRID) [PMID 25103245, 27834218]; TPT1 (BioGRID) [PMID 25103245]; TTLL5 (BioGRID) [PMID 33961781]; UBL4A (IntAct/BioGRID) [PMID 32296183].
PER2 interacts with VCP (BioGRID) [PMID 35122331]; VDAC1 (BioGRID) [PMID 35122331]; VIRMA (BioGRID) [PMID 29507755]; WASH3P (BioGRID) [PMID 33961781]; WASHC3 (BioGRID) [PMID 33961781]; WASHC4 (BioGRID) [PMID 33961781]; WASHC5 (BioGRID) [PMID 33961781]; YWHAE (BioGRID) [PMID 35122331]; YWHAZ (BioGRID) [PMID 35122331]; ZNF618 (BioGRID) [PMID 33961781].
PER2 is in a complex with CRY1 (IntAct) [PMID 14681455, 23887727]; CRY2 (IntAct) [PMID 14681455, 23887727].